# positive regulation of blood-brain barrier permeability

Organism: Bos taurus
Source: Gene Ontology annotations
Aspect: biological process
Evidence codes: IBA biological aspect of ancestor; IEA electronic annotation

Any process that increases blood-brain barrier permeability, the quality of the blood-brain barrier that allows for a controlled passage of substances (e.g. macromolecules, small molecules, ions) into and out of the brain.

Genes annotated directly (3):
- ANGPT1 (angiopoietin 1): involved in, IEA
- TJP2 (tight junction protein 2): involved in, IBA
- TJP3 (tight junction protein 3): involved in, IBA

Identifier: GO:1905605
Synonyms: positive regulation of BBB permeability; positive regulation of blood/brain barrier permeability; up-regulation of BBB permeability; up-regulation of blood-brain barrier permeability; up-regulation of blood/brain barrier permeability; upregulation of BBB permeability
Parent terms: is a positive regulation of vascular permeability; is a regulation of blood-brain barrier permeability
